GO term: mitogen-activated protein kinase binding
Species: Saccharomyces cerevisiae S288C
Database: Gene Ontology annotations
Description: Binding to a mitogen-activated protein kinase.
Identifier: GO:0051019
Synonyms: MAP kinase binding; MAPK binding
Parent terms: is a protein kinase binding
Aspect: molecular function
Evidence codes: IDA direct assay; IMP mutant phenotype; IPI physical interaction

Genes annotated directly (4):
- ISC10 (Isc10p): enables, IDA (happens during meiotic cell cycle phase; has input SMK1) PMID:32423992
- RLM1 (Rlm1p): enables, IPI with UniProtKB:O94737 PMID:10889467
- CMD1 (calmodulin): enables, IPI with HOG1 (part of cellular hyperosmotic response; has input HOG1) PMID:27421986
- SKO1 (Sko1p): enables, IDA PMID:11230135; IMP PMID:12086627
